microRNA set: endomembrane system organization (GO:0010256)
Species: Homo sapiens
Database: miEAA, GO Annotations indirect mature

microRNAs (39):
- hsa-miR-10a-5p
- hsa-miR-10b-5p
- hsa-miR-1228-3p
- hsa-miR-125a-3p
- hsa-miR-192-5p
- hsa-miR-19a-3p
- hsa-miR-19b-3p
- hsa-miR-20a-5p
- hsa-miR-215-5p
- hsa-miR-27b-5p
- hsa-miR-3116
- hsa-miR-32-5p
- hsa-miR-329-5p
- hsa-miR-335-3p
- hsa-miR-3690
- hsa-miR-3692-3p
- hsa-miR-424-3p
- hsa-miR-4638-3p
- hsa-miR-4722-3p
- hsa-miR-4793-3p
- hsa-miR-4797-5p
- hsa-miR-484
- hsa-miR-508-5p
- hsa-miR-539-5p
- hsa-miR-552-3p
- hsa-miR-5586-3p
- hsa-miR-5696
- hsa-miR-579-3p
- hsa-miR-6512-3p
- hsa-miR-664b-3p
- hsa-miR-6720-5p
- hsa-miR-6727-3p
- hsa-miR-6849-3p
- hsa-miR-759
- hsa-miR-766-3p
- hsa-miR-7703
- hsa-miR-877-3p
- hsa-miR-92a-3p
- hsa-miR-92b-3p
